microRNA set: ADCYAP1
Species: Homo sapiens
Database: miEAA, NPInter mature

microRNAs (33):
- hsa-miR-605-5p
- hsa-miR-335-3p
- hsa-miR-135b-3p
- hsa-miR-1248
- hsa-miR-943
- hsa-miR-135a-5p
- hsa-miR-214-3p
- hsa-miR-223-3p
- hsa-miR-889-3p
- hsa-miR-101-3p
- hsa-miR-452-3p
- hsa-miR-323a-3p
- hsa-miR-501-3p
- hsa-miR-369-3p
- hsa-miR-1261
- hsa-miR-4254
- hsa-miR-579-3p
- hsa-miR-224-3p
- hsa-miR-490-3p
- hsa-miR-616-3p
- hsa-miR-144-3p
- hsa-miR-373-3p
- hsa-miR-4308
- hsa-miR-522-3p
- hsa-miR-138-1-3p
- hsa-miR-205-3p
- hsa-miR-429
- hsa-miR-885-3p
- hsa-miR-3119
- hsa-miR-612
- hsa-miR-1267
- hsa-miR-664a-3p
- hsa-miR-3127-5p
